Transcription factor: ZBTB4 (zinc finger and BTB domain containing 4)
Species: Homo sapiens
Database: ChEA3 tissue library, osteoblast
Content: genes co-expressed with the factor in samples of this tissue

Co-expressed genes (300):
R3HDM2, NPR2, LAMB2, TM9SF4, ANTXR1, EFCAB14, ZFP36L1, ERMP1, RECK, ZFP36, BCL9L, PRPF40B, CCR7, ERBB2, NUMBL, CBX6, CBX7, PLXNB1, SMPDL3A, SEMA3B, CICP14, CRTC1, GDPD5, ANKRD24, SYNGAP1,
LRRK2, CD248, PRRT2, C1S, PNPLA7, VPS39, IGFBP4, CD81, CLU, NIPAL2, SLC35E2B, KIAA0319L, C10orf105, TOB2, CREBBP, TBKBP1, SLC45A1, ATP8B2, MEGF8, ANKRD33B, SLC27A3, TNRC18, TMEM8B, TNS2, SLC40A1,
CAPN3, GGT7, COL16A1, NFATC4, CBLN3, GFOD3P, DCAF5, STK36, UBE3B, EVC, CNOT12, SNX33, GPRASP1, NEK9, SLC26A11, SLC9A8, HSPG2, SLC38A4, MAVS, CNPY4, NCSTN, ADHFE1, STK32A, SGSH, ID2,
DCN, MTSS2, ADGRD1, SLC9A9, RP11-106M3.2, ZFP41, MTHFR, PRCP, PTPRA, NUMA1, SERPING1, SETD1B, MPHOSPH8, NISCH, LRP10, SELENBP1, SLC2A10, DGCR2, PRRT1, ZER1, MBTPS1, GTF2IRD1, C1RL, PHF21A, MOB3C,
C1R, RBPMS, FMOD, RANBP10, KDM6B, RAB3D, BCL6, ADAMTSL4, LRP1, BCORL1, TMEM248, BOC, ADAMTSL5, STOM, ZNF862, SLC12A7, FBLN2, KANK1, OSR1, ZHX2, KCNIP2, FYCO1, ADAMTS1, CH17-472G23.4, BAZ2A,
ZFP36L2, TSHZ1, PLA2G6, SSH3, ERMAP, GSTM5, PDE4A, FAM110B, ADAMTS15, MAB21L1, CD27, CTDSP2, MLLT6, MASP1, ZNF503, CPT1A, ENGASE, ADCY4, LPAR2, RASL11A, LDB1, NYNRIN, FNDC3A, OSR2, EIF4G3,
SHOX2, CAT, TRANK1, NAALADL1, KHNYN, ULK1, ZNF319, PHF2, RAB11FIP3, FBXL7, ADAM33, RBM33, CLIP3, LTBP4, TMEM198B, PTGIS, KDM2A, MBL1P, CDC20P1, TCF7L2, CLSTN3, AGAP5, SRCAP, TBC1D10C, MARVELD1,
ECE1, RPRD2, RNASEL, TM6SF2, LRRC75B, PRRC2B, ZBTB7A, PTK2B, KIRREL1, GRK5, IGF1R, RP11-822E23.6, HSD17B1P1, ARHGAP20, TMEM59L, MAP3K12, MST1, LY75-CD302, CTF1, ZBTB22, ATXN7L1, LPIN3, SIRT3, RP11-231C18.3, MR1,
SERINC2, NLGN3, WFS1, STX16, FAM43A, FHIP2B, CITED2, PRR12, ZDHHC1, TMEM63A, TMEM127, TTTY25P, TNFSF12, CIC, RASL12, CPD, EPHB6, RUNX1, MFSD6, EDA2R, ZNF519P3, NLGN2, TMEM25, PIP5K1C, RP11-446H18.1,
AC114755.3, NFIC, CTC-281F24.5, C6orf89, MAST3, TMEM94, GGTLC2, SGCE, SLC10A6, ZCCHC2, RP11-162P23.2, KIAA0930, TMEM100, HECTD4, GLDN, SLIT3, APOD, GLCCI1, BMP4, ADH1B, THRA, CRAMP1, TMOD1, HDAC7, MAP6,
ALDH3B1, UNKL, GRAMD4, ALDH1A1, PLEKHA6, BHLHE22, IKZF4, STAT6, OPRL1, FBLN5, BRINP2, FOXF2, C19orf44, DLG5, TAPBP, WDTC1, MOSMO, POM121L9P, BICRA, NFIA, PBXIP1, CD7, ADH1A, ABCC5, SRRM2,
ZNF337, PDZRN3, GAA, DENND3, JAK3, MAU2, SLC46A1, PDK4, EIF4A2P3, TMEM129, TNRC6A, PGM5, NFIX, JMJD7-PLA2G4B, SIM1, DPT, C4A, PIK3R1, RBMS2, MINK1, VSIR, ARNT, AHCYL1, AC008155.1, B3GNT8
